Gene set: TG(22:5(4Z,7Z,10Z,13Z,16Z)/20:5(5Z,8Z,11Z,14Z,17Z)/18:3(9Z,12Z,15Z))
Species: Homo sapiens
Database: Harmonizome dataset HMDB Metabolites of Enzymes
Link: http://www.hmdb.ca/metabolites/HMDB55118
Set type: metabolite
Association: protein-metabolite associations by manual literature curation
Measurement: association by literature curation

Genes (34):
APOA1, APOA4, APOA5, APOB, APOC3, APOE, CD36, CEL, CES1, CETP, CPT1A, CPT1B, CPT2, DGAT1, DGAT2, LIPA, LIPC, LIPE, LIPF, LIPG, LPL, MGLL, MOGAT1, MOGAT2, MOGAT3,
MTTP, P4HB, PLB1, PNLIP, PNLIPRP1, PNLIPRP2, PNPLA3, PNPLA4, SLC27A1
